Drug targets in DrugBank (Homo sapiens), target genes, then the drug

AKR1B1: Ranirestat
AKR1B1: Sorbinil
AKR1B1: Zenarestat
AKR1B1, AKR1B10: Zopolrestat
AKR1B1, GPI, PYGM, HK1: alpha-D-glucose 6-phosphate
AKR1B1: {3-[(5-CHLORO-1,3-BENZOTHIAZOL-2-YL)METHYL]-2,4-DIOXO-3,4-DIHYDROPYRIMIDIN-1(2H)-YL}ACETIC ACID
AKR1B1: {4-[(CARBOXYMETHOXY)CARBONYL]-3,3-DIOXIDO-1-OXONAPHTHO[1,2-D]ISOTHIAZOL-2(1H)-YL}ACETIC ACID
AKR1B1: {[5-(5-nitro-2-furyl)-1,3,4-oxadiazol-2-yl]thio}acetic acid
AKR1C1, EDNRA: 2-HYDROXY-3,5-DIIODOBENZOIC ACID
AKR1C1, NR1I2, NR1I3, ESR1: Hexestrol
AKR1C2, AKR1C1: Epitestosterone
AKR1C3: 3-carboxamido-1,3,5(10)-estratrien-17(R)-spiro-2'(5',5'-dimethyl-6'oxo)tetrahydropyran
AKR1C3, CBR1: Rutin
AKR1D1: 5beta-dihydrotestosterone
AKT1, GSK3B, PKIA, PRKACA, AKT2: (2S)-1-(1H-INDOL-3-YL)-3-{[5-(3-METHYL-1H-INDAZOL-5-YL)PYRIDIN-3-YL]OXY}PROPAN-2-AMINE
AKT1, GSK3B: 5-(5-chloro-7H-pyrrolo[2,3-d]pyrimidin-4-yl)-4,5,6,7-tetrahydro-1H-imidazo[4,5-c]pyridine
AKT1, PKIA, PRKACA: A-674563
AKT1, PIK3CA, CDK15, ABCC2, ABL2, ABCB1, ACVR1, ASNS, ASS1, CSNK2A1, TNK2, ACVRL1, ABCA1, ACSS2, AMHR2, ABCC8, ARAF, ABCC9, ABCB11, GRK3, GRK2, CFTR, NAE1, ADCY1, GET3, SLC25A4, ACVR1B, ACSS1, ABCC4, APAF1, ACSL1, ABCC1, ABCC6, AFG3L2, PPP5C, CSNK2B, PRKAA1, ABL1, P2RY11, ABCG1, ALK, NT5C2: ATP
AKT1: Afuresertib
AKT1: Archexin
AKT1, MAPK1, PML, MAPK3, CCND1, IKBKB, CDKN1A, JUN, HDAC1, TXNRD1: Arsenic trioxide
AKT1, INSR, IGF1R: BMS-754807
AKT1, MAPK1, MAPK14, PRKCG, PRKCI, PRKCZ, CCNB1, MAPK8, CHEK1, LCK, MAPK12, SGK1, PDPK1, GSK3B, CDK1, ROCK1, PIM1, MAPK11: Bisindolylmaleimide I
AKT1, MAPK1, MAPK14, MAPK8, CHEK1, MAP3K1, MAP3K2, LCK, MAPK12, SGK1, PRKCA, GSK3B, ROCK1, RPS6KB1, MAPK11: CI-1040
AKT1, MET: CMX-2043
AKT1, ERBB4, ERBB2, EGFR: Canertinib
AKT1, AKT2, AKT3: Capivasertib
AKT1, PIK3R1, PIK3CG, PRKCB, CDK15, AURKB, AURKA, CHEK1, CHEK2: Enzastaurin
AKT1, TOP2A, NR1I2, GPER1, CFTR, SHBG, NCOA1, NCOA2, CYP1B1, ESRRA, ESR1, PTK2B, ESR2, ESRRB: Genistein
AKT1, ITPKA, DAPP1, BTK, PLEKHA4, PDPK1, CYTH2, CYTH3: Inositol 1,3,4,5-Tetrakisphosphate
AKT1: Ipatasertib
AKT1, RPS6KB1, AKT3: M-2698
AKT1, AKT3: Miransertib
AKT1, GSK3B: N-[2-(5-methyl-4H-1,2,4-triazol-3-yl)phenyl]-7H-pyrrolo[2,3-d]pyrimidin-4-amine
AKT1, MAPK1, PIK3CG, PRKCA: Perifosine
AKT1, APP, MTNR1A, MTNR1B, CSNK2A1, PPARG, PPARA, ESR1, ITGB3, PI4K2B, NR1I2, NR1I3, ALOX15, SLC2A1, AHR, CLEC14A, KHSRP, PTGS2, SNCA, PTGS1, NQO2, ALOX5, SIRT1, ITGA5, YARS1, CBR1: Resveratrol
AKT1, MAPK1, MAPK14, MAPK8, CHEK1, LCK, MAPK12, SGK1, CSNK2A1, MAP2K1, PRKCA, GSK3B, ROCK1, PRKAA1, PRKAG1, PRKAB1, RPS6KB1, MAPK11: Tetrabromo-2-Benzotriazole
AKT3: GSK-690693
AKT3: Triciribine phosphate
AKT3: Uprosertib
